GO term: Aim21-Tda2 complex
Species: Saccharomyces cerevisiae S288C
Database: Gene Ontology annotations
Description: A complex that localizes to actin cortical patches at sites of endocytosis and negatively regulates barbed end F-actin assembly, resulting in the generation of free actin pools. The Aim21-Tda2 complex is necessary for efficient endocytosis and balancing the distribution of actin between patches and cables.
Identifier: GO:0110131
Synonyms: Aim21/Tda2 complex
Parent terms: is a protein-containing complex; part of actin cortical patch
Aspect: cellular component
Evidence codes: IPI physical interaction

Genes annotated directly (2):
- AIM21 (Aim21p): part of, IPI with TDA2 PMID:28706108; IPI with TDA2 PMID:29467252
- TDA2 (Tda2p): part of, IPI with AIM21 PMID:28706108; IPI with AIM21 PMID:29467252
